# GOMF_CALCIUM_ION_TRANSMEMBRANE_TRANSPORTER_ACTIVITY

Organism: Homo sapiens
Source: MSigDB 2026.2.Hs, GO molecular function

calcium ion transmembrane transporter activity

Members (136):
- SEC61A1 (SEC61 translocon subunit alpha 1)
- BNIP1 (BCL2 interacting protein 1)
- TRPV3 (transient receptor potential cation channel subfamily V member 3)
- GRIK2 (glutamate ionotropic receptor kainate type subunit 2)
- ATP2B4 (ATPase plasma membrane Ca2+ transporting 4)
- PKDREJ (polycystin family receptor for egg jelly)
- SLC8B1 (solute carrier family 8 member B1)
- CACNA2D3 (calcium voltage-gated channel auxiliary subunit alpha2delta 3)
- TRPM7 (transient receptor potential cation channel subfamily M member 7)
- TRPC3 (transient receptor potential cation channel subfamily C member 3)
- ITPR1 (inositol 1,4,5-trisphosphate receptor type 1)
- CATSPER4 (cation channel sperm associated 4)
- CACNG8 (calcium voltage-gated channel auxiliary subunit gamma 8)
- PKD1 (polycystin 1, transient receptor potential channel interacting)
- STIM2 (stromal interaction molecule 2)
- CACNB2 (calcium voltage-gated channel auxiliary subunit beta 2)
- CATSPER3 (cation channel sperm associated 3)
- SLC8A1 (solute carrier family 8 member A1)
- GHITM (growth hormone inducible transmembrane protein)
- PKD1L3 (polycystin 1 like 3, transient receptor potential channel interacting)
- SLC24A1 (solute carrier family 24 member 1)
- TRPM1 (transient receptor potential cation channel subfamily M member 1)
- TRPM3 (transient receptor potential cation channel subfamily M member 3)
- TRPC1 (transient receptor potential cation channel subfamily C member 1)
- GRIA3 (glutamate ionotropic receptor AMPA type subunit 3)
- TRPA1 (transient receptor potential cation channel subfamily A member 1)
- CACNG2 (calcium voltage-gated channel auxiliary subunit gamma 2)
- GRIK3 (glutamate ionotropic receptor kainate type subunit 3)
- CATSPER1 (cation channel sperm associated 1)
- CACNG6 (calcium voltage-gated channel auxiliary subunit gamma 6)
- TRPM6 (transient receptor potential cation channel subfamily M member 6)
- CACNA1G (calcium voltage-gated channel subunit alpha1 G)
- SLC24A5 (solute carrier family 24 member 5)
- PKD2 (polycystin 2, transient receptor potential cation channel)
- SLC30A1 (solute carrier family 30 member 1)
- ATP2A3 (ATPase sarcoplasmic/endoplasmic reticulum Ca2+ transporting 3)
- ITPR3 (inositol 1,4,5-trisphosphate receptor type 3)
- PKD1L1 (polycystin 1 like 1, transient receptor potential channel interacting)
- TRPV2 (transient receptor potential cation channel subfamily V member 2)
- GRIK1 (glutamate ionotropic receptor kainate type subunit 1)
- TMBIM1 (transmembrane BAX inhibitor motif containing 1)
- CACNA1H (calcium voltage-gated channel subunit alpha1 H)
- TMCO1 (transmembrane and coiled-coil domains 1)
- CACNA2D2 (calcium voltage-gated channel auxiliary subunit alpha2delta 2)
- CACNA1E (calcium voltage-gated channel subunit alpha1 E)
- ATP2A2 (ATPase sarcoplasmic/endoplasmic reticulum Ca2+ transporting 2)
- CACNA1F (calcium voltage-gated channel subunit alpha1 F)
- P2RX1 (purinergic receptor P2X 1)
- ATP2B1 (ATPase plasma membrane Ca2+ transporting 1)
- SLC24A3 (solute carrier family 24 member 3)
- RYR1 (ryanodine receptor 1)
- TRPC4 (transient receptor potential cation channel subfamily C member 4)
- CUL5 (cullin 5)
- CHRNA7 (cholinergic receptor nicotinic alpha 7 subunit)
- SLC30A10 (solute carrier family 30 member 10)
- CACNA1C (calcium voltage-gated channel subunit alpha1 C)
- TMEM165 (transmembrane protein 165)
- GRIA1 (glutamate ionotropic receptor AMPA type subunit 1)
- MCOLN3 (mucolipin TRP cation channel 3)
- CACNA1I (calcium voltage-gated channel subunit alpha1 I)
- TMEM37 (transmembrane protein 37)
- OPRM1 (opioid receptor mu 1)
- CACNA2D4 (calcium voltage-gated channel auxiliary subunit alpha2delta 4)
- CACNG1 (calcium voltage-gated channel auxiliary subunit gamma 1)
- MCOLN2 (mucolipin TRP cation channel 2)
- PANX1 (pannexin 1)
- TMBIM6 (transmembrane BAX inhibitor motif containing 6)
- GPM6A (glycoprotein M6A)
- GRIN1 (glutamate ionotropic receptor NMDA type subunit 1)
- RYR2 (ryanodine receptor 2)
- TPCN2 (two pore segment channel 2)
- GRINA (glutamate ionotropic receptor NMDA type subunit associated protein 1)
- TRPM8 (transient receptor potential cation channel subfamily M member 8)
- CACNA1A (calcium voltage-gated channel subunit alpha1 A)
- ITPR2 (inositol 1,4,5-trisphosphate receptor type 2)
- CACNB3 (calcium voltage-gated channel auxiliary subunit beta 3)
- MCOLN1 (mucolipin TRP cation channel 1)
- CACNG3 (calcium voltage-gated channel auxiliary subunit gamma 3)
- GRIN3A (glutamate ionotropic receptor NMDA type subunit 3A)
- CALHM1 (calcium homeostasis modulator 1)
- TMC2 (transmembrane channel like 2)
- TMEM65 (transmembrane protein 65)
- PSEN1 (presenilin 1)
- SLC24A2 (solute carrier family 24 member 2)
- TRPV4 (transient receptor potential cation channel subfamily V member 4)
- TRPC6 (transient receptor potential cation channel subfamily C member 6)
- CACNG4 (calcium voltage-gated channel auxiliary subunit gamma 4)
- TRPC7 (transient receptor potential cation channel subfamily C member 7)
- TRPV5 (transient receptor potential cation channel subfamily V member 5)
- TMBIM4 (transmembrane BAX inhibitor motif containing 4)
- CACNB4 (calcium voltage-gated channel auxiliary subunit beta 4)
- SLC8A2 (solute carrier family 8 member A2)
- RYR3 (ryanodine receptor 3)
- ORAI1 (ORAI calcium release-activated calcium modulator 1)
- GRM7 (glutamate metabotropic receptor 7)
- TRPC4AP (transient receptor potential cation channel subfamily C member 4 associated protein)
- CACNG7 (calcium voltage-gated channel auxiliary subunit gamma 7)
- PANX3 (pannexin 3)
- PKD2L1 (polycystin 2 like 1, transient receptor potential cation channel)
- SLC8A3 (solute carrier family 8 member A3)
- CACNA1B (calcium voltage-gated channel subunit alpha1 B)
- TRPM4 (transient receptor potential cation channel subfamily M member 4)
- ATP2B2 (ATPase plasma membrane Ca2+ transporting 2)
- ATP2C2 (ATPase secretory pathway Ca2+ transporting 2)
- ATP2B3 (ATPase plasma membrane Ca2+ transporting 3)
- ANO9 (anoctamin 9)
- CACNA2D1 (calcium voltage-gated channel auxiliary subunit alpha2delta 1)
- SLC24A4 (solute carrier family 24 member 4)
- TRPV1 (transient receptor potential cation channel subfamily V member 1)
- TPCN1 (two pore segment channel 1)
- TRPC5 (transient receptor potential cation channel subfamily C member 5)
- TSPOAP1 (TSPO associated protein 1)
- GRIN3B (glutamate ionotropic receptor NMDA type subunit 3B)
- GRIN2B (glutamate ionotropic receptor NMDA type subunit 2B)
- TRPV6 (transient receptor potential cation channel subfamily V member 6)
- CACNA1S (calcium voltage-gated channel subunit alpha1 S)
- CACHD1 (cache domain containing 1)
- ORAI3 (ORAI calcium release-activated calcium modulator 3)
- CATSPER2 (cation channel sperm associated 2)
- FAIM2 (Fas apoptotic inhibitory molecule 2)
- ORAI2 (ORAI calcium release-activated calcium modulator 2)
- ATP2A1 (ATPase sarcoplasmic/endoplasmic reticulum Ca2+ transporting 1)
- CACNG5 (calcium voltage-gated channel auxiliary subunit gamma 5)
- CACNB1 (calcium voltage-gated channel auxiliary subunit beta 1)
- TRPM2 (transient receptor potential cation channel subfamily M member 2)
- GRIN2D (glutamate ionotropic receptor NMDA type subunit 2D)
- MCU (mitochondrial calcium uniporter)
- PKD1L2 (polycystin 1 like 2 (gene/pseudogene))
- LETM1 (leucine zipper and EF-hand containing transmembrane protein 1)
- TMC1 (transmembrane channel like 1)
- NCS1 (neuronal calcium sensor 1)
- ATP2C1 (ATPase secretory pathway Ca2+ transporting 1)
- GRIN2A (glutamate ionotropic receptor NMDA type subunit 2A)
- PKD2L2 (polycystin 2 like 2, transient receptor potential cation channel)
- CACNA1D (calcium voltage-gated channel subunit alpha1 D)
- P2RX4 (purinergic receptor P2X 4)

Exact source: GO:0015085
